Gene list: positive regulation of myeloid leukocyte mediated immunity
Species: Homo sapiens
Database: Harmonizome dataset GO Biological Process Annotations
Description: Any process that activates or increases the frequency, rate, or extent of myeloid leukocyte mediated immunity. (Gene Ontology, GO_0002888)
Link: http://amigo.geneontology.org/amigo/term/GO:0002888
Set type: biological process
Association: gene-biological process associations from curated gene annotations
Measurement: association by literature curation

Genes (16):
ADORA2B ADORA3 C3 CRHR1 F2RL1 FCER1A FCER1G FGR GAB2 IL13 MS4A2 SNX4 STX4 SYK VAMP7 VAMP8
